Term: colon
Species: Homo sapiens
Database: TISSUES (Jensen lab), knowledge channel; confidence from 1 to 5
Description: The part of the large intestine that extends from the cecum to the rectum.
Identifier: BTO:0000269
Parent terms: part of large intestine; part of colorectum
Child terms with annotated genes: colonic mucosa (50); colonic epithelium (9); colon muscle (1)
Aspect: BrendaTissueOBO

Genes annotated directly: confidence 4, UniProtKB-RC (1083):
CRYAA, ZNF561, PPP1R9A, VPS45, DPP9, FAM234A, TLE1, ARID5B, VPS52, PTPRR, PODN, SMARCC2, RHOF, ZFP64, AMDHD1, NLRX1, LYPLA2, RBM15B, SLC6A18, PHOSPHO1, EGF, USP34, TMEM61, ALDH1A1, PLIN3,
HPDL, STUB1, CYP3A5, STC1, BARX2, NIPSNAP2, H2AC15, THOC5, FBP2, TFF1, NECAP2, LEFTY1, RPL35A, STARD3NL, TMEM248, CYP4F11, ELOC, LGALS9B, ZNF280D, CDC20, SDHA, HAUS6, CALB2, SLC9A3, CCL7,
ACY3, SLC22A7, RNASE3, ADTRP, KLC3, SCAPER, RPS29, CFB, RNF167, RNF185, CCHCR1, TP73, SLC39A5, SEMA4A, PRPF6, AGRN, SMAP1, TMTC3, ZNF22, ASPHD1, MICAL1, CXCR3, STAP2, IRF2BP1, TENT5A,
ADGRL3, SCEL, GIPC2, CLCNKA, FA2H, ZZZ3, GDAP2, PARP8, RPS19, GUSB, RAB25, PPM1A, FAM3A, FBXO22, KRT8, CLCA4, LYZ, CPE, CRABP2, PRR15, CLCN3, BSPRY, HNF1B, CUX1, SMIM3,
EIF4ENIF1, DIDO1, IL12RB1, ZNF562, ARHGAP32, FPGT, PSKH1, UTP6, PLSCR1, ELP6, PMPCA, CHP2, SLC39A14, ZNF830, BPGM, KHNYN, GDA, CTSO, EDEM2, BTN2A1, NTRK1, CASP5, MED18, CCDC92, MTAP,
ANAPC1, PFDN1, DNAJB12, SLC41A3, MARS2, GDE1, ESRP1, LMLN, SLC22A11, NIPSNAP1, SPRING1, DMRT3, ETFA, RSRC2, SMTN, P4HA3, CYTL1, DBR1, LGALS4, ARFGEF3, EIF3L, AFTPH, SLC6A7, ICA1, TRAF3IP2,
DNAJC10, DNAAF2, METTL25, SLC17A5, REL, MRAP2, PLEKHA3, POLR2J, FOXF1, FABP1, PRPF4, SH3BP5L, MICAL2, NXPE4, C2CD4A, CLDN7, SPINT2, STK17A, AGR2, BTNL3, ABHD17A, SNX3, PLK1, ACADM, ACTN1,
GAL3ST2, MUC20, DNHD1, TINAGL1, CNDP2, AP1M2, SLC35B2, DAO, MTHFD2, LRG1, RPL5, NMUR2, ATF7, SPDL1, WSB1, SLC35D2, RGS14, C1QTNF1, DOK4, SULT1A1, PPP1R14D, PPP2R5D, TMEM184C, REG4, DDX21,
COQ10A, SLC27A2, TCF19, DNAJA3, NFIB, DEFB1, SGIP1, TFF3, P4HTM, SLC9A2, MUC5AC, BTG1, GEMIN8, SCNN1A, CGNL1, SERBP1, TPM1, NPHS2, KCTD9, DPP4, CLDN8, ZCCHC10, CSTPP1, SOD3, TMEM252,
JDP2, ZNF524, HEPH, ST8SIA1, CNPY3, PECR, CHST12, OXCT1, BLCAP, ANKZF1, GAREM1, TSPAN33, TRIOBP, USH1C, DVL2, TNS2, SMYD2, SLC14A1, CEACAM7, METTL18, KRTCAP2, MELK, BIN2, GALNT11, LAMB1,
CKMT1B, APIP, PROM1, UCK1, B4GALT4, HFE, PSTK, MUC12, HHLA2, TRMT2B, DISP1, WDR77, RPS2, ATPSCKMT, MUC2, GTF2IRD2B, AK1, UNC45A, AKAP7, DDAH1, CWH43, TRMT2A, PLK2, SOD2, DPH2,
STX12, GPATCH4, RAB22A, RAC1, DRC3, ETS2, SMCO4, GFM2, FANCC, SCAP, CYP2B6, ALG13, SPINT1, ORMDL3, FAM161A, MTRFR, CYP27A1, XRN2, BIVM, FRMD8, TSPAN3, SPON2, RPS5, ALPG, ADAMTS5,
ESAM, WFDC2, IDH2, ACKR5, AMT, ITPKB, RPL37, MTERF1, COQ6, SLC61A1, SRSF9, ZG16, MBTD1, MAP3K10, FUT3, CARD6, CDC40, PRSS8, RASSF9, GALE, PPP1R1B, TXNDC12, OGG1, PIMREG, GLO1,
AOX1, AOC1, SMAP2, SLC25A16, CREB3L1, AGTRAP, SLC5A12, RAB17, MT1X, ABCF2, RPL27A, NAA16, ZNF3, TRMO, SLC47A1, DAP3, ARSD, DNAJB2, ZNF496, H2AC11, RASAL3, ZNF529, MT1M, PGA5, CAPRIN1,
SLC22A6, FBXL12, ATL2, TP53, ACTR3B, UBE2E1, SMG8, RNF19A, FAM50A, CDX2, ADGRG5, MIOX, TAF1B, ANXA2, TMEM80, KIF16B, SH3RF2, DMAP1, SRSF6, ATRIP, OSMR, SIDT1, CDK18, ACOT4, INTS12,
LAMTOR5, EGLN1, FAM151A, FAM114A1, CD59, ZNF250, TASP1, ARSB, GALNT9, LYRM1, LGALS3BP, PAFAH1B1, SELENBP1, ESYT3, FGF19, FMO1, IL17RE, CYB5R1, APPL2, SGK2, CNPPD1, CBX4, MEPCE, PTPRB, SLC19A2,
CALML4, MARS1, CLEC18C, TMEM185B, BCO1, KLKB1, SLC22A12, TMIGD1, DHX32, BCAS3, RELA, TM2D3, YIF1B, RARG, CORO7, SLC23A3, NQO1, PRRC2C, CD151, FLVCR2, KITLG, DOCK10, EI24, SLTM, NUCKS1,
CLDN2, APOA4, FBXL20, PHF23, CXXC1, CCDC80, DNAJB5, ZNF586, CNNM2, ADIPOR2, GIN1, CLIP1, FKBP8, H1-0, GJB2, C6orf89, SLC5A10, DNA2, KLK6, PEX6, THNSL2, TMEFF2, ANKMY2, AP3B2, DHRS4L2,
MDM2, CERS6, CYP4A11, MTMR8, SLC16A1, WDFY3, CDK10, OGT, PAQR5, ZDHHC3, GUCA2B, GRM8, ZNF616, MRPS11, ABCB6, EPS8L3, PSME3IP1, FTL, SLC22A23, FOXRED2, ZSWIM1, SEMA4B, SLC29A1, XPNPEP2, NOX1,
INPP1, SPATA20, STX3, HSD17B2, HEATR6, GSN, SRI, MLX, TMEM200A, RHOA, ROBO4, TMX3, PRKCZ, OTUB1, LSR, BTNL8, SHROOM3, LRRC49, PPP2R1A, AEN, DCHS2, FOXI1, ABLIM3, LEO1, PHF10,
SVEP1, AK4, RSL1D1, POGZ, P4HB, BOLA3, PLD3, ASB8, HOXD10, GLUL, ANKRD13C, FAAH2, HDX, HOXB5, ZC4H2, TP53RK, SLC23A1, ACOX1, ARHGAP29, SERPINA1, VSIG2, RSAD1, AADAC, ARL15, ANKEF1,
MRPS12, GIPR, TSKU, HACD4, RPLP0, SLC38A12, SLC22A4, WDR55, MAPKAPK3, SLC12A8, AHCYL2, GATAD2A, MYH14, SPDEF, DROSHA, ADCK5, PLEKHA5, ZNF394, SMYD3, ATXN7, IL37, BCLAF3, CDCA4, H2AC17, CDKN2AIP,
SLC22A2, C1orf210, TRAPPC11, GCNT3, NAGPA, NBN, ACADL, DENND1C, NSUN4, CORO7-PAM16, NOXA1, UGT1A8, AP3S2, PDE10A, INSL5, INO80B, VTA1, PSG3, NEK3, AHCYL1, SLC35F2, CLEC18A, AKR7A3, RNF186, VPS35,
SP1, SIGIRR, HDAC7, CA7, TMEM54, CHCHD4, MPPED2, KCNK15, CEP89, DHRS9, ATP11B, YTHDF1, WDR44, PROC, NDUFA9, CLMN, TSC22D3, REN, PLCD3, POPDC2, IMMT, LYG1, TERF2IP, RNASE2, UBE2S,
PCDH18, SH3D19, SNX2, PMF1, TDP2, ANXA10, SNX7, NUP62CL, PHKA2, SLC26A3, RNF38, TCF7L2, STK16, PCNX1, RAD17, MISP, MED1, EEF1AKMT3, MSTN, ACOX2, LTB, RPS10, HPGD, CD82, NOP14,
ZNF552, ANGPT2, BRD3, CLEC7A, ATP6V0D2, CFAP410, VRK2, B3GNT1, STOML1, TPD52, TMPRSS4, LMO2, RGN, PTPN3, C1R, LNX2, PGA4, ACOT7, LAT, LMNA, RNF111, ZNF212, SUPT3H, PFN1, ASCC2,
CARMIL1, ILK, GOSR2, RPL3, PTPN4, TYW2, GREM2, NMRK1, TRNAU1AP, RUVBL2, RAB1A, NLRP3, ANKRD49, WNT11, DEPP1, MTARC2, PPHLN1, NSMF, CIMAP1D, GCHFR, DUS1L, KIF20B, POU2AF3, KRT18, SLC35H1,
PLEKHA1, IARS1, FBXL5, CBLIF, TADA3, TDG, DNTTIP2, ESYT2, SEPTIN11, BTBD2, TBCD, PLEKHB2, PRDM10, ACBD4, BLTP1, CISH, TRMT1, SLC30A9, PYCARD, QPCTL, TM4SF4, TRIM8, CTBP2, KMT5B, PPP1R12A,
RPL24, GPRC5A, FAM3D, TBC1D23, WDR1, ANXA9, LGALS9, RIPOR1, SNCG, NMNAT3, LGALS9C, POF1B, KRT24, ATF7IP, PPP1R21, MYOM3, TMEM134, SETDB2, WDR13, AQP2, SLC28A3, RANBP3, SLC47A2, TM4SF20, TRIT1,
PAX4, AKR1A1, ODAPH, SMS, SMAGP, NDE1, OLFM4, TMEM223, SLC35B3, ZFAND1, GKN1, FGFR1, LGALS2, TOR4A, PLA2G15, CKMT1A, TSPAN8, GDPD2, GLB1, DHX58, GLRX2, PLAGL1, HSPG2, FEM1C, PGAP3,
MECP2, ATP8B4, ANKRD10, TTI2, H2AC13, ARHGEF19, TMEM125, C9IZ59_HUMAN, EPN3, SNAP47, RPL26, EXOC3-AS1, SLC35A2, CLEC2B, TMEM39A, CDCA8, SLC25A34, PDCD6, EZR, TMED10, ZBTB20, UGT1A10, C16orf89, PTPN12, PATZ1,
RPL39, INTS11, RELT, LRRC19, FOS, EIF4EBP1, PTTG1IP, PCGF2, SLC30A5, RHOJ, LIF, TRPM7, TNIP1, SLC25A39, DDX24, NOSTRIN, ERAL1, RBM28, NCKAP1L, UPP1, B3GALT5, IGFBP4, LSAMP, ATP4B, SCFD2,
ZNF555, AQP8, EXOSC2, PPP1R26, SAMD9, SRPRB, FUT5, ZWINT, CD109, GAPVD1, VPS26A, TPST2, SLC28A2, PAMR1, HSP90AB1, MS4A12, SQLE, PPIL4, RPL28, ATP8B2, BEST2, ITM2C, EDN2, ZNF280C, SLU7,
TRAPPC3, MOCS1, TSPAN13, MRPL34, TRPV5, DUSP6, SERPINB6, PHF20L1, SNRNP25, ASPN, PRICKLE3, GALNT12, SRSF5, SULF2, MFSD6, RAB3IL1, C3orf52, RP1L1, LIME1, ARHGEF10L, NARS1, GUF1, DNAJC19, FNTA, PYY,
HERPUD2, SPRTN, CSNK1G2, PHETA2, MPZL3, DEPTOR, TRAF2, POLR1A, ICOSLG, TSEN15, TM9SF2, LIMA1, PRR5, PGPEP1, CTSL, GLMP, RNH1, MMP7, NXPE1, CXCR4, TMEM86A, MYO5B, SUMF2, RPL21, SERPINA4,
DOCK2, MYH11, ERC1, CARD14, CARF, CNOT11, ERCC6L, APTX, FIG4, DHRS3, ATP10B, CASD1, PEX26, GPBP1L1, HABP2, FAM222B, MYCT1, CTNNA1, ST13, UBAP1, PSEN2, SMPDL3B, SAE1, TBC1D2B, ARHGDIA,
GLDN, KIF21A, TMEM184A, MAP3K9, EGLN3, OGFOD2, PPIE, FTSJ3, KCTD5, KLHL24, TUT1, LTBP3, PIGG, FLAD1, GNPNAT1, PKP3, TIGD6, WFDC1, ACTRT3, HADHB, LRRFIP2, RETSAT, CIDEC, GABARAPL1, HSD17B11,
FBXW5, FHIT, MRPL38, TPM2, TNFRSF10B, DPP3, ALDOC, SPATA7, AP3B1, IMPDH2, RPS6, ANKRD50, SLC2A4, SPG11, UNC5CL, SMUG1, PLAAT3, YY1AP1, DEAF1, CSDC2, HDHD3, CTDP1, SOD1, USP48, CYB5D2,
SLC28A1, NOP2, CLCA1, ASAP3, AZGP1, VPS33A, SUMF1, TRABD2A, ACVR2A, SEC11A, TNFRSF21, NPRL2, SYBU, SLC16A9, NCBP3, GSKIP, NOXO1, AKAP1, TMEM45B, CAPN13, HDAC11, RPS6KA1, TFF2, PCNX2, GANC,
MORF4L1, PARVB, ZNF217, FCGBP, TNPO3, ISG15, GTF3C2, MGME1, NR1H4, TP53I13, STEAP3, SIRT7, CD164, MUC4, MTIF3, BKGD, TSPAN1, NR2C1, SLC12A2, NAA35, MEP1A, TSC22D1, C17orf78, CNOT8, CLPTM1L,
AKNAD1, TBC1D9B, FAU, LIPH, CRADD, TMEM267, LPCAT4, GLB1L2, MUC13, CHCHD2, MANF, TMEM187, COASY, ELMO3, PAPSS2, MOB2, ETV4, DPYS, UBQLN4, DGCR6L, TMBIM1, N4BP2L2, CLTC, DPEP1, ARHGEF38,
HOXA9, RETREG1, HTR2B, SLC44A3, RORC, ZFP2, DCDC2, TMC7, C8G, CA9, AHNAK2, HMBOX1, GSTM1, HOXD9, DPY19L4, GHDC, ASMTL, GRAMD2B, NUP85, AURKA, TYW1, UBXN1, IL15, HOXB6, TCP1,
TGFA, ACSL5, POLR1D, ARHGEF17, H2AC16, VPS8, SURF1, YWHAZ, SGO2, CES3, RNASET2, GSDMB, PGA3, SNRPF, FERMT1, HDAC8, MFSD11, DUS2, CD177, ZNF821, TCEA3, TMEM214, TMEM39B, TSEN2, ITGB7,
CLTRN, RPL18, TRPV4, USP22, PTPRJ, CTSZ, EXOC3, MUC3A
